Organism: Homo sapiens
Source: Rat Genome Database disease ontology annotations
Evidence codes: IAGP association of genotype and phenotype

Genes annotated directly (1):
- MBTPS1 (membrane bound transcription factor peptidase, site 1): IAGP from ClinVar; IAGP from OMIM; IAGP from ClinVar PMID:25741868; 2 more

Disease: spondyloepiphyseal dysplasia Kondo-Fu type
A spondyloepiphyseal dysplasia that has material basis in homozygous or compound heterozygous mutation in the MBTPS1 gene on chromosome 16q23.3-q24.1.
Identifier: DOID:0112283
Synonyms: MBTPS1-RELATED CONDITION; SEDKF; SED with elevated blood lysosomal enzymes
Parent terms: is a autosomal recessive disease; is a spondyloepiphyseal dysplasia
